Organism: Homo sapiens
Source: Enrichr library Elsevier Pathway Collection
Set type: genes taking part in a curated pathway
Resource: http://www.transgene.ru/disease-pathways/

Genes (25):
TGFBR2, PIK3CA, ACVR1, ID1, SMAD2, AKT1, PIK3R2, TGFB1, GDF2, SMAD1, SRC, SMAD9, BMP10, ACVRL1, PDPK1, PIK3R1, SMAD3, ATF3, SMAD5, TGFBR1, SMAD4, ENG, ACVR2A, ARRB2, GIPC1

Gene set: Hereditary Hemorrhagic Telangiectasia
